SRY (sex determining region Y)
Homo sapiens, ChEA3 tissue library, skin

Content: genes co-expressed with the factor in samples of this tissue

Co-expressed genes (300):
SMR3A, AC008074.5, OR4C3, MTCO1P9, OR13C4, C3P1, AC006335.10, ZACNP1, ACE3P, BCL9P1, OR6D1P, OR52N5, BMP6P1, RP11-118G23.4, RP11-505K1.1, RP11-702M1.2, HOXB1, RP11-113D19.9, TEX13A, RP5-859I17.2, RP13-619I2.2, MTCO3P46, RP11-445P19.2, RP11-1360M22.2, CYP2A7P1,
TSPY2, HLA-DPA2, OR2L1P, RP11-33E15.1, SNX19P1, RP11-101E19.7, FAM166AP6, ZKSCAN7P1, RP11-726G23.6, RP11-439K3.4, MTND3P8, MTND4LP21, RP11-1003J3.1, AC106883.1, RP11-48O20.5, AC016831.3, CHRND, MTND1P18, RP11-1E11.2, GOLGA6L17P, VDAC1P13, AC003958.6, LIN28AP2, RPS15AP34, MTCO3P18,
OR5B17, RP11-149P14.1, RP11-568A7.1, RP11-386I14.2, RP11-74M13.3, MTND5P30, MTND3P9, AP001506.1, KRT18P39, OR2T34, MTND1P33, PABPC1P5, AC009286.1, MTCO3P7, AC079395.1, OR6C2, IGKV1OR2-118, RP11-726G23.12, MTND2P39, RP11-1217F2.18, RP11-95P9.1, MTCO3P38, AC013286.1, HSF5, DAO,
CDC50CP, MTATP6P4, DPRXP6, MTCO3P5, OR7E7P, OR1C1, RP13-210D15.1, BPIFB6, CD7, LYZL1, RNF133, DCST1, CHIAP1, RP11-351O2.2, ACTG1P22, MTCO3P43, RP11-338I24.1, MTND4P27, OR2M3, PHB1P15, CTD-2272G21.1, KIF4CP, AC087163.2, TSKS, MARK2P13,
RPS29P24, MTND2P7, VN1R38P, TRAJ41, CYP46A4P, RP11-787P24.4, SPMAP2L, AC068279.3, OTOP1, LY6G6C, ETF1P1, OR7E26P, RP11-1059L18.1, FCER2, GU182353.1, TMPRSS6, RP11-728L1.1, AC062016.2, KNOP1P2, AC091304.1, CTD-2031P19.4, RPL41P5, HPGDS, AC073987.2, RP11-274E6.1,
RHAG, RUFY4, RPL7P2, MTCO1P45, TSPY10, DNAJC19P5, MTCO2P29, SNN, Z98941.1, GPR61, TMPOP1, TMEM97P2, FABP5P5, RP11-666F17.2, RPL41P1, OR6U2P, MTND5P29, RP11-64D22.1, RP11-379F4.1, SPATA31F2P, RBMY1HP, TOMM22P2, MTND3P13, LILRP2, SH2D4B,
BUD13P1, RP1-92C4.1, MAN1A2P1, RP3-432I18.1, UBTFL10, MTND2P31, IGLV5-52, RP11-191A15.1, AC068134.10, AC111200.7, CTC-429C10.7, OR7E111P, GOLGA8CP, FAM90A27P, RP11-927P21.12, CTU1, OR4A40P, OR2W1, MTCYBP1, RP1-281H8.3, RP5-1100E15.4, RP11-382B18.5, THPO, SDR42E1, OFD1P12Y,
MTND4P8, RP11-631M21.7, VN1R78P, MRPS6P2, MTND5P27, KAZN, NOS2P4, MTND3P3, PGLYRP4, BCRP8, DDX43P1, HLF, MTCO1P1, IL22RA1, FYTTD1P1, MTND5P13, DDX18P5, OR2T3, PROK1, ZBED1P1, MTCYBP23, DLGAP2, MTND2P20, RNASE11, CIDEB,
CTD-2272D18.2, TBC1D21, RNASEH2CP1, RP1-21O18.3, RP11-104D21.1, DMTN, GATAD2B, BTNL10P, MIX23P1, RP11-190A12.7, PCDHGC4, PLP2, LIPF, OR6R1P, RP11-468N14.3, IL17RE, RP11-769N21.2, RP11-1275J23.3, LPCAT2BP, GOLGA6L6, TLCD3A, TPRX1, ARHGAP32, SLC6A11, RP11-93M12.1,
AC140725.7, LTA, TRBV14, PABPC1P13, C1QTNF12, SLC5A1, VN1R17P, NKAIN3, ABCD1P5, CCL22, HLA-DRB7, POTEB, TACR1, KPRP, LPAR5, EFL1P2, ACVR1B, FARSBP1, CTD-2535L24.2, CASP14, AFF2, RP11-122G18.9, HNRNPA1P49, OR5AK3P, PLET1,
FKBP1AP2, SFRP5, OR4N5, TRGJP1, IFNNP, RP11-163O19.11, TSSK4, RP11-13L2.1, SDHCP3, OR11I1P, RAB25, TRBV7-8, SPAM1, CXorf65, MTND3P7, PGLYRP3, CCDC3, ALOXE3, SUN5, GNG10P1, ARR3, RP6-127F18.2, C1orf21, HNRNPA1P1, LCE6A,
RP11-134C1.1, PRYP1, CTB-179I1.3, MTCYBP5, POU2F3, SGPP2, PTGDR2, XXBAC-B562F10.11, RP11-514P8.7, UGT3A1, AC005351.1, FTLP14, MTRNR2L8, KPLCE, MTATP6P15, PGAP2, ACER1, KIF22, SLC23A1, NUTM2HP, RPL30P6, KLK1, PLG, OR7E62P, STARD5
